Organism: Homo sapiens
Source: singleCellBase
Tissue: Nose

Markers, PMID 33361824 (2):
C1QC, C1QA

Cell type: Rma, Nose
Papers: Hypertension delays viral clearance and exacerbates airway hyperinflammation in patients with COVID-22
